Organism: Homo sapiens
Source: Enrichr library PheWeb 2019
Set type: genes mapped to variants associated with a trait
Resource: http://pheweb.sph.umich.edu/

Genes (26):
- AL031590.1
- ANXA1 (annexin A1)
- CDK17 (cyclin dependent kinase 17)
- CDKAL1 (CDKAL1 threonylcarbamoyladenosine tRNA methylthiotransferase)
- CSMD1 (CUB and Sushi multiple domains 1)
- ELK3 (ETS transcription factor ELK3)
- GABRB3 (gamma-aminobutyric acid type A receptor subunit beta3)
- GEN1 (GEN1 structure-specific endonuclease)
- GSE1 (Gse1 coiled-coil protein)
- JAG2 (jagged canonical Notch ligand 2)
- LINC02912 (long independently transcribed non-coding RNA 2912)
- LOXL1 (lysyl oxidase like 1)
- NCAPD3 (non-SMC condensin II complex subunit D3)
- NRAP (nebulin related anchoring protein)
- NUBP1 (NUBP iron-sulfur cluster assembly factor 1, cytosolic)
- OPCML (opioid binding protein/cell adhesion molecule like)
- RPL3 (ribosomal protein L3)
- SMC6 (structural maintenance of chromosomes 6)
- SPATA17 (spermatogenesis associated 17)
- SPMIP7 (sperm microtubule inner protein 7)
- SYNGR1 (synaptogyrin 1)
- TEKT5 (tektin 5)
- TNFSF15 (TNF superfamily member 15)
- TVP23A (trans-golgi network vesicle protein 23 homolog A)
- VSNL1 (visinin like 1)
- ZNF22 (zinc finger protein 22)

Gene list: Heart transplant/surgery
